# MLL1 complex

Organism: Rattus norvegicus
Source: Gene Ontology annotations
Aspect: cellular component
Evidence codes: IBA biological aspect of ancestor; IEA electronic annotation; ISO sequence orthology; ISS sequence or structural similarity

A protein complex that can methylate lysine-4 of histone H3. MLL1/MLL is the catalytic methyltransferase subunit, and the complex also contains the core components ASH2L, HCFC1/HCF1 WDR5 and RBBP5.

Genes annotated directly (6):
- Tex10 (testis expressed 10): part of, IBA; IEA; ISO
- Ino80c (INO80 complex subunit C): part of, ISS; IEA; ISO
- Taf6 (TATA-box binding protein associated factor 6): part of, ISS; IEA; ISO
- Chd8 (chromodomain helicase DNA binding protein 8): part of, ISS; IBA; IEA; ISO
- Mga (MAX dimerization protein MGA): part of, IEA; IBA; ISO
- Phf20 (PHD finger protein 20): part of, IBA; IEA; ISO

Genes annotated directly: part of, ISS; ISO (7):
- Pelp1 (proline, glutamate and leucine rich protein 1)
- Kat8 (lysine acetyltransferase 8)
- Max (MYC associated transcriptional regulator X)
- Ruvbl1 (RuvB-like AAA ATPase 1)
- Rnf2 (ring finger protein 2)
- Wdr5 (WD repeat domain 5)
- Taf9 (TATA-box binding protein associated factor 9)

Genes annotated directly: part of, IEA; ISO (12):
- Ash2l (ASH2 like histone lysine methyltransferase complex subunit)
- Bacc1 (BPTF associated chromatin complex component 1)
- E2f6 (E2F transcription factor 6)
- Kmt2a (lysine methyltransferase 2A)
- Las1l (LAS1-like, ribosome biogenesis factor)
- Mcrs1 (microspherule protein 1)
- Prpf31 (pre-mRNA processing factor 31)
- Rbbp5 (RB binding protein 5, histone lysine methyltransferase complex subunit)
- Rnasek (ribonuclease K)
- Ruvbl2 (RuvB-like AAA ATPase 2)
- Taf4 (TATA-box binding protein associated factor 4)
- Taf7 (TATA-box binding protein associated factor 7)

Genes annotated directly: part of, ISO (7):
Dpy30 Hcfc1 Hcfc2 Kansl1 Men1 Senp3 Taf1

Identifier: GO:0071339
Parent terms: is a MLL1/2 complex
